Disease: renal hypertension
Species: Mus musculus
Database: Alliance of Genome Resources disease annotations
Description: Persistent high BLOOD PRESSURE due to KIDNEY DISEASES, such as those involving the renal parenchyma, the renal vasculature, or tumors that secrete RENIN.
Identifier: DOID:1073
Parent terms: is a secondary hypertension; is a kidney disease
Child terms with annotated genes: malignant hypertensive renal disease (3); benign hypertensive renal disease (1); nephrosclerosis (6); renovascular hypertension (39)
Evidence codes: IEA electronic annotation

Associated genes (34):
- Cdkn1a (cyclin dependent kinase inhibitor 1A): marker via orthology, IEA based on Cdkn1a (Rno)
- Cyp2c69 (cytochrome P450, family 2, subfamily c, polypeptide 69): implicated via orthology, IEA based on CYP2C8 (Hsa)
- Cyp2j5 (cytochrome P450, family 2, subfamily j, polypeptide 5): implicated via orthology, IEA based on CYP2J2 (Hsa)
- Mmp2 (matrix metallopeptidase 2): implicated via orthology, IEA based on Mmp2 (Rno)
- Tnf (tumor necrosis factor): marker via orthology, IEA based on Tnf (Rno)
- Cyp2c50 (cytochrome P450, family 2, subfamily c, polypeptide 50): implicated via orthology, IEA based on CYP2C8 (Hsa)
- Cyp2j11 (cytochrome P450, family 2, subfamily j, polypeptide 11): implicated via orthology, IEA based on CYP2J2 (Hsa)
- Crp (C-reactive protein, pentraxin-related): marker via orthology, IEA based on Crp (Rno)
- Nos3 (nitric oxide synthase 3, endothelial cell): implicated via orthology, IEA based on Nos3 (Rno)
- Mmp7 (matrix metallopeptidase 7): marker via orthology, IEA based on Mmp7 (Rno)
- mt-Nd1 (NADH dehydrogenase 1, mitochondrial): implicated via orthology, IEA based on MT-ND1 (Hsa)
- Nppb (natriuretic peptide type B): marker via orthology, IEA based on NPPB (Hsa), Nppb (Rno)
- Cyp2c65 (cytochrome P450, family 2, subfamily c, polypeptide 65): implicated via orthology, IEA based on CYP2C8 (Hsa)
- Hspa8 (heat shock protein family A (Hsp70) member 8): implicated via orthology, IEA based on HSPA8 (Hsa)
- Il6 (interleukin 6): marker via orthology, IEA based on Il6 (Rno)
- Cyp2c67 (cytochrome P450, family 2, subfamily c, polypeptide 67): implicated via orthology, IEA based on CYP2C8 (Hsa)
- Mmp9 (matrix metallopeptidase 9): implicated via orthology, IEA based on Mmp9 (Rno)
- Cyp2j9 (cytochrome P450, family 2, subfamily j, polypeptide 9): implicated via orthology, IEA based on CYP2J2 (Hsa)
- Cyp2c37 (cytochrome P450, family 2. subfamily c, polypeptide 37): implicated via orthology, IEA based on CYP2C8 (Hsa)
- Cyp2j12 (cytochrome P450, family 2, subfamily j, polypeptide 12): implicated via orthology, IEA based on CYP2J2 (Hsa)
- Cyp2j7 (cytochrome P450, family 2, subfamily j, polypeptide 7): implicated via orthology, IEA based on CYP2J2 (Hsa)
- Cyp2j6 (cytochrome P450, family 2, subfamily j, polypeptide 6): implicated via orthology, IEA based on CYP2J2 (Hsa)
- Cyp2c68 (cytochrome P450, family 2, subfamily c, polypeptide 68): implicated via orthology, IEA based on CYP2C8 (Hsa)
- Nos2 (nitric oxide synthase 2, inducible): implicated via orthology, IEA based on Nos2 (Rno)
- Cyp2c66 (cytochrome P450, family 2, subfamily c, polypeptide 66): implicated via orthology, IEA based on CYP2C8 (Hsa)
- Cyp2c54 (cytochrome P450, family 2, subfamily c, polypeptide 54): implicated via orthology, IEA based on CYP2C8 (Hsa)
- Timp4 (tissue inhibitor of metalloproteinase 4): marker via orthology, IEA based on Timp4 (Rno)
- Cat (catalase): implicated via orthology, IEA based on Cat (Rno)
- Cyp2c40 (cytochrome P450, family 2, subfamily c, polypeptide 40): implicated via orthology, IEA based on CYP2C8 (Hsa)
- Nppa (natriuretic peptide type A): implicated via orthology, IEA based on NPPA (Hsa) | marker via orthology, IEA based on NPPA (Hsa), Nppa (Rno)
- Agtr1a (angiotensin II receptor, type 1a): marker via orthology, IEA based on Agtr1a (Rno)
- Cyp2j8 (cytochrome P450, family 2, subfamily j, polypeptide 8): implicated via orthology, IEA based on CYP2J2 (Hsa)
- Hmox1 (heme oxygenase 1): implicated via orthology, IEA based on Hmox1 (Rno)
- Cyp2j13 (cytochrome P450, family 2, subfamily j, polypeptide 13): implicated via orthology, IEA based on CYP2J2 (Hsa)

Further genes annotated to more specific terms (45):
Lcn2 Timd5 Ace2 Map3k7 Ptgs1 Pdgfa Gja1 Cma1 Gja5 Slc9a3 G6pdx Mpo Ccnd2 Timd2 Cxcr3 G6pd2 Slc9a1 Ptgds Lama2 Prl Havcr1 Nos1 Mir214 Nherf1 Fn1
Avpr1a Agtr1b Eif4g2 Agtr2 Prkg2 Dyrk1a Timd6 Adrb1 Ren2 Spp1 Hdac8 Mthfr Cxcl10 Adm Ace Ren1 Camk2d Rela Srsf1 Ptger3
